# HOXA2 (homeobox A2)

Organism: Homo sapiens
Source: ChEA3 tissue library, osteoblast
Content: genes co-expressed with the factor in samples of this tissue

Co-expressed genes (299):
HOXA3, HOXA1, HOXA7, HOXA5, HOXA9, HOXC5, HOXC4, HOXC6, HOXA4, PPFIA4, HOXC9, HOXC8, SKAP2, HOXC10, SRPK3, HOXA6, MYPN, FOLR1, DOK7, NKX3-2, LHX9, NRN1, LA16C-60H5.7, CCL28, HOXD8,
STK4, ST8SIA4, CENATAC, ICAM2, BARX1, SH3TC1, RTKN2, ADAMTS16, AC009336.19, OSBPL3, ZNF714, Z98941.1, ECM1, TBX15, OR4F4, ANKRD20A5P, TIAM2, FST, DCLK2, SIM2, DUXAP8, HOXD3, RAC2, RPS20P22, GRK3,
NUP210P1, RP11-169D4.4, RPL23AP28, FGF7P1, GOLM1, ENOSF1, SOST, CRPP1, RP11-641A6.8, CD4, PPP2R2B, FOXG1, PDK1, SLC6A6, CTD-2267D19.7, RP11-568K15.1, SRGAP1, FAM163B, COX6A2, LYPD6B, ROS1, KRT8P13, DOK1, ELMOD1, SEMA3C,
EGFLAM, DDO, F8, DOK3, THSD1, SCN8A, RASA2, STRIP2, DUXAP9, HOXB2, SPEF2, SH3BGR, LLNLF-176F2.1, HOXB3, CYP4F35P, CASP8, CEP250, ACSS3, KCNS1, MSI2, TMEM235, SNAPC1, CCN5, KLHL3, SARDH,
MYO18A, ZBTB38, SLC2A3, SAMD12, ANKRD30B, GTF2IP20, CCDC89, NBEAP3, VWA1, PRPH, IGLV5-45, SOD1P1, MTND2P28, ADAM5, NPIPB3, MPO, HLA-DPA1, CXADRP3, RELN, RIPK3, RP11-231C14.4, FXYD6-FXYD2, CD68, FLNB, TRAM2,
ATF7IP2, KRTAP1-5, LBP, RERGL, GTF2IP13, CFI, NT5DC1, PTTG1IP, TRGV2, PAWRP1, GFRA1, TENT5D, NRXN2, RP11-274B21.2, GSTM3P1, RP11-496I2.5, CD1C, PMS2CL, LINC01347, NF1P11, AC079987.2, RP13-26D14.2, BAIAP2L1, NFASC, RPL23AP30,
CFAP263, SH2B2, CDH15, RAPGEF3, ANKRD30BP1, ALKBH5, HOXD4, LRP2BP, EVX1, ATP5MGP2, AC108938.5, SLC27A1, HCG4, FBXL2, AL589743.1, MAPRE2, HERC4, PRAME, CHRNG, IFT172, SNAPC4, ZP3, GABRA3, SLC14A1, NPIPA7,
RP11-723C11.2, RP11-775A1.2, CCDC14, TNNT3, DBH, RP11-344L21.1, MTCYBP7, PLEKHH2, HK2, STAG3L3, HNRNPA1P14, HPS4, CPED1, CCDC74A, OR9S24P, EPB41L1, CHAD, PARP3, MRPL49P2, ZNF117, FDX1P1, KLHL2P1, BECN2, HOXB5, KCNK15,
SOX21, CABIN1, RPL23AP86, UNC119, RP11-834C11.12, NECTIN4, BPIFA1, OR14K1, NCAPGP2, GARNL3, POLM, COX7BP1, CCN6, JAKMIP1, MAGEA3, RP11-762B21.5, SGCA, PPP1R3B, EP400, HOXB6, FEM1AP2, SREBF1, RAB8B, KLK8, CFAP96,
TGFBRAP1, PCNT, APOL1, HLA-DPB1, CARS2, DCAF16, XAGE1A, C6orf15, MT-ND4, TNNC1, EVI2B, BNIP3L, HSPA12A, LHX6, MTND5P11, AVPR2, RP11-447H19.4, ZNF292, KCNH2, PLEKHA7, C11orf21, ADGRA1, ERV3-1, JADE1, TRIM58,
MUSK, RAPSN, MAGEC3, FIGN, DUSP9, HOXB4, HMGN2P38, POLR1HASP, MTND2P9, MARVELD2, PPP1R3E, OR2W3, SPAG17, DOCK9, TAC3, AIRE, CTBP2P2, GLB1L, FOXD3, PRR35, SFRP5, ISLR2, GATA5, PKP3, GBX1,
PBX3, DLX3, WNT3A, MAGEB6, MT-CO1, MYMK, MYF5, REC8, UNC5C, MEPE, ELAVL2, SHD, RP11-408E5.4, AC006548.26, AC073464.11, AP000362.1, CASP1P1, CH17-60O17.1, CH17-60O17.4, CTD-2272G21.1, CTD-2526L21.2, CTD-2587H24.4, CTD-2651B20.2, CYP4F32P
